microRNA: rno-miR-378a-3p
Species: Rattus norvegicus
Database: miRDB v6.0
Method: targets predicted by MirTarget, scored from 50 to 100; a score above 80 is most likely real

Predicted targets, score 80 to 90 (22):
Sqstm1 Nrcam Glud1 Apoo Fgd1 Srsf3 Sbds Foxq1 Lman2l Zfpm2 Galnt3 Scd2 Elk4 Rab10 Gata1 Iqsec2 Sar1a Isca2 Inpp5k Adamdec1 Slitrk6 Emc3

Predicted targets, score 90 to 100 (6):
P2ry14 Acsm5 Nhsl3 Tmem144 Trim55 Grb2
